# autosomal recessive intellectual developmental disorder 46

Organism: Rattus norvegicus
Source: Alliance of Genome Resources disease annotations
Evidence codes: IEA electronic annotation

An autosomal recessive intellectual developmental disorder that has material basis in homozygous mutation in the NDST1 gene on chromosome 5q33.

Associated genes (1):
- Ndst1 (N-deacetylase and N-sulfotransferase 1): implicated via orthology, IEA based on NDST1 (Hsa)

Identifier: DOID:0081210
Synonyms: intellectual disability, autosomal recessive 46; mental retardation, autosomal recessive 46; MRT46; NDST1-RELATED CONDITION
Parent terms: is a autosomal recessive intellectual developmental disorder
